Disease: transverse myelitis
Species: Homo sapiens
Database: Alliance of Genome Resources disease annotations
Description: A myelitis that is characterized by a band-like sensation across the trunk of the body, with sensory changes below.
Identifier: DOID:0080743
Synonyms: acute transverse myelitis; Demyelinative Myelitis; Necrotizing Myelitis; Paraneoplastic Myelitis; Postinfectious Myelitis; Postvaccinal Myelitis
Parent terms: is a myelitis; is a Nervous System Paraneoplastic Syndromes; is a Demyelinating Autoimmune Diseases, CNS
Child terms with annotated genes: neuromyelitis optica (15)
Evidence codes: IDA direct assay; IEP expression pattern

Associated genes (2):
- IL6 (interleukin 6): marker, IEP PMID:20128675
- AQP4 (aquaporin 4): implicated, IDA PMID:23999580; IDA PMID:21771203

Further genes annotated to more specific terms (13):
S100B NEFH NEFL HLA-DQB1 IL32 MMP9 CHIT1 CD59 MOG CHIA IL21 HLA-DRB1 CHI3L1
